Organism: Homo sapiens
Source: Orphanet rare diseases and associated genes

Associated genes (5):
- HLA-DPA1 (major histocompatibility complex, class II, DP alpha 1): major susceptibility factor, PMID:28029757
- CTLA4 (cytotoxic T-lymphocyte associated protein 4): major susceptibility factor, PMID:22508400
- PTPN22 (protein tyrosine phosphatase non-receptor type 22): major susceptibility factor, PMID:22508400 PMID:22696186
- PRTN3 (proteinase 3): major susceptibility factor, PMID:22808956
- HLA-DPB1 (major histocompatibility complex, class II, DP beta 1): major susceptibility factor, PMID:23740775

Disease: Granulomatosis with polyangiitis
A rare anti-neutrophil cytoplasmic antibodies (ANCA)-associated vasculitis characterized by necrotizing inflammation of small and medium vessels (capillaries, venules and arterioles), resulting in tissue ischemia.
Identifier: ORPHA:900
Parent terms: is a Inflammatory and autoimmune disease with epilepsy; is a Systemic inflammatory disease associated with an acquired peripheral neuropathy; is a Anti-neutrophil cytoplasmic antibody-associated vasculitis; is a Systemic vasculitis associated with glomerulopathy
